coreceptor activity
Bos taurus, Gene Ontology annotations

Combining with an extracellular or intracellular messenger, and in cooperation with a nearby primary receptor, initiating a change in cell activity.

Identifier: GO:0015026
Parent terms: is a signaling receptor activity
Aspect: molecular function
Evidence codes: IBA biological aspect of ancestor; IEA electronic annotation; ISS sequence or structural similarity

Genes annotated directly (4):
- HJV (hemojuvelin BMP co-receptor): enables, IBA; IEA
- ITGAV (integrin subunit alpha V): enables, ISS
- ITGB6 (integrin subunit beta 6): enables, ISS; IEA
- RGMA (repulsive guidance molecule BMP co-receptor a): enables, IBA

Genes annotated directly: enables, IEA (36):
ACKR3, CD19, CD4, CD80, CD8B, CDON, CRIPTO, CSPG4, CXCR6, ENG, ERBB2, FCRL5, GPR15, IL10RB, IL12RB1, IL12RB2, IL17RC, IL18RAP, IL1RAP, IL2RB, IL2RG, IL6ST, ITGB8, KDR, LBP,
LIFR, LRP4, LRP5, LRP6, NGFR, OSMR, RAMP2, RAMP3, RECK, TGFBR3, TMIGD2
